monoatomic ion channel activity
Xenopus laevis, Gene Ontology annotations

Enables the facilitated diffusion of a monoatomic ion (by an energy-independent process) by passage through a transmembrane aqueous pore or channel without evidence for a carrier-mediated mechanism. May be either selective (it enables passage of a specific ion only) or non-selective (it enables passage of two or more ions of same charge but different size).

Identifier: GO:0005216
Parent terms: is a monoatomic ion transmembrane transporter activity; is a channel activity
Child terms with annotated genes: voltage-gated monoatomic ion channel activity (119); monoatomic anion channel activity (41); monoatomic cation channel activity (225); mechanosensitive monoatomic ion channel activity (4); ligand-gated monoatomic ion channel activity (135)
Aspect: molecular function
Evidence codes: IEA electronic annotation; ISS sequence or structural similarity

Genes annotated directly (1):
- tmem120a.L (transmembrane protein 120A L homeolog): enables, ISS

Genes annotated directly: enables, IEA (146):
cacna1b.S, cacna1c.S, cacna1i.L, cacna1s.S, cat1.L, cat2.S, chrna1.2.L, chrna1.L, chrna1.S, chrna2.L, chrna2.S, chrna4.L, chrna4.S, chrna7.L, chrna7.S, chrnb1.L, chrnb2.S, chrnb3.L, chrnb3.S, chrnd.L, chrne.L, chrng.L, cnga1.L, cnga2.L, cnga3.L,
gabra2.L, gabra2.S, gabra5.L, gabra5.S, gabra6.S, gabrb1.L, gabrb2.L, gabrb3.L, gabrb3.S, gabrg2.L, gabrr2.L, gabrr2.S, glra2.L, glra2.S, glra3.L, glra3.S, glrb.L, glrb.S, gria1.L, gria1.S, gria2.L, gria3.L, gria4.L, grid2.S, grik2.L,
grik2.S, grik4.S, grik5.S, grik5l.L, grik5l.S, grin1.L, grin1.S, grin2a.L, grin2a.S, grin2b.L, grin2b.S, grin2c.L, htr3a.L, htr3b.L, hvcn1.L, hvcn1.S, itpr1.L, itpr1.S, kcna1.L, kcna1.S, kcna10.L, kcna10.S, kcna2.L, kcna2.S, kcna3.L,
kcna3.S, kcna4.S, kcna5.L, kcna6.L, kcna6.S, kcna7.L, kcna7.S, kcnb1.S, kcnb2.S, kcnc1.S, kcnc2.S, kcnd1.S, kcnd3.L, kcnd3.S, kcnf1.L, kcnf1.S, kcng2.L, kcng2.S, kcng3.L, kcng3.S, kcng4.L, kcng4.S, kcnh3.L, kcnh4.L, kcnh5.L,
kcnh5.S, kcnh6.S, kcnma1.L, kcnq1.L, kcnq1.S, kcnq2.L, kcnq4.S, kcns1.L, kcns3.S, kcnv1.L, kcnv2.L, nalcn.S, p2rx1.L, p2rx2.L, p2rx4.L, p2rx5.L, p2rx5.S, p2rx7.L, ryr1.L, ryr3.L, scn1a.S, scn5a.L, scn5a.S, tmem266.L, tpcn1.L,
tpcn2.L, tpte2.L, tpte2.S, trpa1.L, trpa1.S, trpc5.L, trpc5.S, trpm3.L, trpm3.S, trpm8.L, trpm8b.L, trpv1.L, trpv1.S, trpv2.L, trpv2.S, trpv4.L, trpv4.S, trpv4l.2.L, trpv5.L, trpv6.L, XB5799637.L

Shown not to apply (2):
- tmem120b.S (transmembrane protein 120B S homeolog): enables, ISS
- tmem120b.L (transmembrane protein 120B L homeolog): enables, ISS

Further genes annotated to more specific terms (168):
abcc4.L, asic1.L, asic1.S, asic2.L, asic2.S, asic4.L, asic4.S, atp5f1a.L, atp5f1a.S, atp5f1b.L, atp5f1b.S, atp5f1c.L, atp5f1c.S, atp5f1d.L, atp5f1d.S, atp5po.L, atp5po.S, best1.L, best2.L, best2.S, best3.L, best4.L, cacnb1.L, cacnb1.S, cacnb2.L,
cacnb2.S, cacnb3.L, cacnb3.S, cacnb4.L, cacnb4.S, cacng1.L, cacng1.S, cacng4.L, cacng4.S, cftr.L, cftr.S, clca1.2.L, clca1.3.L, clca1.L, clca3p.L, clca3p.S, clca4.L, clcn3.L, clcn3.S, clcn5.L, clcn6.L, clcn7.L, kcnab1.L, kcnab1.S, kcnab2.L,
kcnab2.S, kcnab3.L, kcnab3.S, kcnc3.L, kcne1.L, kcne2.L, kcne3.S, kcne4.S, kcne5.L, kcnj1.L, kcnj1.S, kcnj10.L, kcnj10.S, kcnj11.L, kcnj11.S, kcnj12.L, kcnj12.S, kcnj13.S, kcnj14.L, kcnj14.S, kcnj15.L, kcnj15.S, kcnj16.L, kcnj16.S, kcnj2.L,
kcnj2.S, kcnj21.L, kcnj21.S, kcnj22.L, kcnj3.S, kcnj5.L, kcnj5.S, kcnj8.L, kcnj8.S, kcnj9.L, kcnk1.L, kcnk1.S, kcnk10.L, kcnk10.S, kcnk13.L, kcnk13.S, kcnk15.L, kcnk15.S, kcnk16.L, kcnk2.L, kcnk2.S, kcnk5.S, kcnk6.L, kcnk6.S, kcnk7.L,
kcnk9.L, kcnmb1.L, kcnmb1.S, kcnmb3.L, kcnmb3.S, kcnmb4.L, kcnmb4.S, kcnn1.S, kcnn2.L, kcnn2.S, kcnn3.L, kcnn3.S, kcnn4.L, lrrc8e.L, mcoln1.L, mcoln2.L, mcoln3.L, mcoln3.S, mcu.L, mcu.S, mcub.L, mcub.S, ncs1.L, orai1.S, otop1.2.L,
otop1.S, otop2.S, otop3.L, pacc1.L, piezo1.L, piezo1.S, piezo2.L, piezo2.S, scnn1a.L, scnn1a.S, scnn1b.L, scnn1b.S, scnn1d.L, scnn1g.L, scnn1g.S, slc17a7.S, snap25.L, snap25.S, tmco1.S, tmem37.L, tmem37.S, tmem38a.L, tmem38a.S, tmem38b.L, tmem38b.S,
tmem63a.L, tmem63a.S, tmem63b.L, tmem63b.S, tmem63c.L, trpc1.L, trpc1.S, trpc4.L, ttyh1.L, ttyh1.S, ttyh2.S, ttyh3.L, ttyh3.S, vdac1.L, vdac1.S, vdac2.S, vdac3.L, XB5813854.L
